Organism: Mus musculus
Source: Alliance of Genome Resources curated wild-type expression
Aspect: anatomical structure

Genes expressed here (2):
- Adgre5 (adhesion G protein-coupled receptor E5): (TS23, RNA in situ) PMID:21267068
- Atp1b1 (ATPase, Na+/K+ transporting, beta 1 polypeptide): (TS23, RNA in situ) PMID:21267068

Structure: stomach pyloric region lumen
Identifier: EMAPA:18385
Parent terms: part of stomach pyloric region; part of stomach lumen
